Organism: Homo sapiens
Source: Harmonizome dataset HMDB Metabolites of Enzymes
Set type: metabolite
Association: protein-metabolite associations by manual literature curation
Measurement: association by literature curation

Genes (108):
- CIT (citron rho-interacting serine/threonine kinase)
- SLC27A1 (solute carrier family 27 member 1)
- PRKCG (protein kinase C gamma)
- ARHGAP45 (Rho GTPase activating protein 45)
- PNPLA4 (patatin like domain 4, phospholipase and triacylglycerol lipase)
- LIPG (lipase G, endothelial type)
- SGMS2 (sphingomyelin synthase 2)
- LIPC (lipase C, hepatic type)
- PLPP2 (phospholipid phosphatase 2)
- PLEKHM3 (pleckstrin homology domain containing M3)
- KSR2 (kinase suppressor of ras 2)
- DGKH (diacylglycerol kinase eta)
- PLPP1 (phospholipid phosphatase 1)
- CEL (carboxyl ester lipase)
- PRKCH (protein kinase C eta)
- PRKCE (protein kinase C epsilon)
- PRKD2 (protein kinase D2)
- PLCD1 (phospholipase C delta 1)
- LIPE (lipase E, hormone sensitive type)
- CDC42BPB (CDC42 binding protein kinase beta)
- GAL3ST1 (galactose-3-O-sulfotransferase 1)
- PRKCQ (protein kinase C theta)
- CDS1 (CDP-diacylglycerol synthase 1)
- PLCH2 (phospholipase C eta 2)
- DGKD (diacylglycerol kinase delta)
- KSR1 (kinase suppressor of ras 1)
- PLCD4 (phospholipase C delta 4)
- PLCB4 (phospholipase C beta 4)
- CDC42BPA (CDC42 binding protein kinase alpha)
- MYO9B (myosin IXB)
- DAGLB (diacylglycerol lipase beta)
- TNS2 (tensin 2)
- VAV2 (vav guanine nucleotide exchange factor 2)
- PITPNM1 (phosphatidylinositol transfer protein membrane associated 1)
- CDS2 (CDP-diacylglycerol synthase 2)
- DGAT2 (diacylglycerol O-acyltransferase 2)
- PNLIPRP2 (pancreatic lipase related protein 2 (gene/pseudogene))
- PNLIPRP1 (pancreatic lipase related protein 1)
- PNPLA3 (patatin like domain 3, 1-acylglycerol-3-phosphate O-acyltransferase)
- PNLIP (pancreatic lipase)
- RAPGEF2 (Rap guanine nucleotide exchange factor 2)
- ROCK2 (Rho associated coiled-coil containing protein kinase 2)
- AWAT2 (acyl-CoA wax alcohol acyltransferase 2)
- RASGRP1 (RAS guanyl releasing protein 1)
- PLCG1 (phospholipase C gamma 1)
- PLPP3 (phospholipid phosphatase 3)
- ROCK1 (Rho associated coiled-coil containing protein kinase 1)
- GMIP (GEM interacting protein)
- PLCB2 (phospholipase C beta 2)
- PLCG2 (phospholipase C gamma 2)
- BRAF (B-Raf proto-oncogene, serine/threonine kinase)
- DGKA (diacylglycerol kinase alpha)
- CDC42BPG (CDC42 binding protein kinase gamma)
- DAGLA (diacylglycerol lipase alpha)
- ARHGEF28 (Rho guanine nucleotide exchange factor 28)
- PRKCZ (protein kinase C zeta)
- RASSF1 (Ras association domain family member 1)
- CHPT1 (choline phosphotransferase 1)
- MOGAT3 (monoacylglycerol O-acyltransferase 3)
- PLCE1 (phospholipase C epsilon 1)
- AKAP13 (A-kinase anchoring protein 13)
- TRPC3 (transient receptor potential cation channel subfamily C member 3)
- CDIPT (CDP-diacylglycerol--inositol 3-phosphatidyltransferase)
- AGK (acylglycerol kinase)
- DGKQ (diacylglycerol kinase theta)
- SGMS1 (sphingomyelin synthase 1)
- PLCH1 (phospholipase C eta 1)
- AWAT1 (acyl-CoA wax alcohol acyltransferase 1)
- PRKCB (protein kinase C beta)
- PGS1 (phosphatidylglycerophosphate synthase 1)
- UNC13C (unc-13 homolog C)
- DGKE (diacylglycerol kinase epsilon)
- PRKCD (protein kinase C delta)
- DGAT1 (diacylglycerol O-acyltransferase 1)
- ARAF (A-Raf proto-oncogene, serine/threonine kinase)
- RAF1 (Raf-1 proto-oncogene, serine/threonine kinase)
- LIPF (lipase F, gastric type)
- PLCB1 (phospholipase C beta 1)
- RASGRP2 (RAS guanyl releasing protein 2)
- DGKB (diacylglycerol kinase beta)
- MOGAT1 (monoacylglycerol O-acyltransferase 1)
- PLCD3 (phospholipase C delta 3)
- PNPLA2 (patatin like domain 2, triacylglycerol lipase)
- MOGAT2 (monoacylglycerol O-acyltransferase 2)
- PLEKHM1 (pleckstrin homology and RUN domain containing M1)
- PLCB3 (phospholipase C beta 3)
- TRPC6 (transient receptor potential cation channel subfamily C member 6)
- PCYT1A (phosphate cytidylyltransferase 1A, choline)
- DGKI (diacylglycerol kinase iota)
- LPL (lipoprotein lipase)
- TRPC7 (transient receptor potential cation channel subfamily C member 7)
- UNC13A (unc-13 homolog A)
- PLCZ1 (phospholipase C zeta 1)
- UNC13B (unc-13 homolog B)
- DGAT2L6 (diacylglycerol O-acyltransferase 2 like 6)
- DEF8 (differentially expressed in FDCP 8 homolog)
- ARHGEF2 (Rho/Rac guanine nucleotide exchange factor 2)
- PRKCA (protein kinase C alpha)
- DGKG (diacylglycerol kinase gamma)
- PRKCI (protein kinase C iota)
- PRKD1 (protein kinase D1)
- DGKK (diacylglycerol kinase kappa)
- ARHGAP29 (Rho GTPase activating protein 29)
- PRKD3 (protein kinase D3)
- PNLIPRP3 (pancreatic lipase related protein 3)
- RASGRP4 (RAS guanyl releasing protein 4)
- STAC3 (SH3 and cysteine rich domain 3)
- VAV3 (vav guanine nucleotide exchange factor 3)

Gene list: DG(18:1n7/0:0/20:1n9)
Link: http://www.hmdb.ca/metabolites/HMDB56179
